# FEZF1 (FEZ family zinc finger 1) (part 2 of 2)

Organism: Homo sapiens
Source: TFLink, small- and large-scale evidence

Targets, continued:
MTA2, MTA3, MTAP, MTARC1, MTBP, MTCL1, MTCL2, MTERF1, MTERF4, MTF1, MTF2, MTFR2, MTG2, MTHFD1L, MTHFD2L, MTIF2, MTIF3, MTMR1, MTMR10, MTMR4, MTMR9, MTOR, MTR, MTRES1, MTREX,
MTRFR, MTRR, MTSS2, MTTP, MTUS1, MTUS2, MUC1, MUS81, MUTYH, MVB12A, MVB12B, MVD, MVK, MXD1, MXD3, MXI1, MXRA7, MYADM, MYBBP1A, MYCBP, MYCBP2, MYG1, MYH9, MYL11, MYL12A,
MYL12B, MYL6, MYL6B, MYMK, MYNN, MYO10, MYO15A, MYO15B, MYO18A, MYO19, MYO1A, MYO1D, MYO5C, MYO9A, MYO9B, MYOCD, MYOF, MYOM2, MYORG, MYOZ1, MYPN, MYRFL, MYRIP, MZT2A, MZT2B,
N4BP1, N4BP2, N4BP2L2, NAA15, NAA16, NAA25, NAA38, NAA50, NAA80, NAALADL2, NABP1, NABP2, NACA, NACC2, NADK, NADK2, NADSYN1, NAE1, NAGLU, NAGPA, NANOS2, NAP1L1, NAPA, NAPEPLD, NARF,
NARS1, NARS2, NASP, NAT10, NATD1, NAV2, NAXD, NBEA, NBEAL2, NBPF1, NBPF11, NCAM1, NCAPD2, NCAPH2, NCBP2, NCBP2AS2, NCBP3, NCDN, NCEH1, NCKIPSD, NCLN, NCOA2, NCOA4, NCOA5, NCOA7,
NCOR2, NCR3LG1, NCSTN, NDC1, NDE1, NDEL1, NDFIP2, NDOR1, NDRG2, NDRG4, NDST3, NDST4, NDUFA11, NDUFA5, NDUFA6, NDUFAB1, NDUFAF1, NDUFAF6, NDUFAF8, NDUFB11, NDUFB5, NDUFB7, NDUFB8, NDUFC2, NDUFC2-KCTD14,
NDUFS3, NDUFS4, NDUFS6, NDUFS7, NDUFV2, NDUFV3, NEBL, NECAP1, NECAP2, NEDD4, NEDD4L, NEDD9, NEGR1, NEIL2, NEK1, NEK10, NEK2, NEK7, NEK8, NELFA, NELFB, NELFCD, NELL2, NEO1, NEU1,
NEURL1, NEUROD1, NEUROG3, NEXN, NF1, NF2, NFAT5, NFATC1, NFATC2, NFATC3, NFATC4, NFE2L1, NFE2L2, NFE2L3, NFIA, NFIB, NFIX, NFKBIA, NFKBID, NFKBIL1, NFKBIZ, NFS1, NFXL1, NFYA, NFYB,
NGDN, NGEF, NHEJ1, NHLRC2, NHLRC3, NHSL1, NIBAN3, NIF3L1, NIN, NIP7, NIPAL1, NIPAL3, NIPBL, NIPSNAP2, NKAIN1, NKAIN2, NKAP, NKAPD1, NKIRAS1, NKX2-1, NKX2-2, NKX6-1, NLGN1, NLK, NMD3,
NME1, NME2, NME5, NMNAT1, NMRAL1, NNMT, NNT, NOC4L, NOD1, NOL11, NOL12, NOL3, NOL4L, NOL6, NOL7, NOL8, NOL9, NOLC1, NONO, NOP10, NOP16, NOP53, NOP56, NOP9, NOPCHAP1,
NOS3, NOSIP, NOTCH1, NOTUM, NOX5, NOXA1, NOXO1, NPAS2, NPAS3, NPHS1, NPLOC4, NPM3, NPNT, NPR3, NPRL3, NPTN, NPY1R, NQO1, NQO2, NR0B2, NR1D1, NR1D2, NR1H2, NR1H3, NR2C1,
NR2C2, NR2E3, NR2F1, NR2F2, NR3C1, NR3C2, NR4A1, NR4A3, NRBF2, NRBP1, NRCAM, NRDC, NREP, NRF1, NRG2, NRN1, NRP1, NRP2, NRSN2, NRXN3, NSA2, NSD2, NSD3, NSG1, NSG2,
NSL1, NSMCE2, NSMCE3, NSUN4, NSUN6, NT5C2, NT5DC3, NTHL1, NTN4, NUAK1, NUB1, NUBP2, NUCB1, NUCKS1, NUCLEOLIN, NUDCD3, NUDT15, NUDT16, NUDT19, NUDT3, NUDT5, NUDT6, NUDT7, NUF2, NUFIP1,
NUMA1, NUMB, NUMBL, NUP107, NUP160, NUP210L, NUP42, NUP43, NUP50, NUP54, NUP62, NUP85, NUP88, NUP93, NUPR1, NUSAP1, NUTM1, NVL, NXN, NXT1, NYAP1, OAF, OARD1, OAT, OAZ2,
OBI1, OCC1, OCEL1, OCIAD2, OCLN, ODAD4, ODAPH, ODF2L, OGA, OGDH, OGFOD2, OGFOD3, OGFRL1, OGG1, OGT, OIP5, OLA1, OLFM1, OLFM2, OLFML3, OMA1, OPA1, OPA3, OPTN, OR2I1,
ORAI3, ORC6, ORMDL1, OS9, OSBP2, OSBPL1A, OSGEP, OSGEPL1, OSTM1, OSTN, OTUD1, OTUD5, OTUD7A, OTUD7B, OTULINL, OVGP1, OXA1L, OXCT1, OXNAD1, OXSR1, P2RX4, P2RX6, P3H2, P3H4, P4HA1,
P4HB, PA2G4, PAAT, PABPC4, PABPN1, PACS1, PACSIN2, PADI1, PAF1, PAFAH1B1, PAFAH1B3, PAFAH2, PAICS, PAIP1, PAIP2, PAIP2B, PAK4, PAK6, PALB2, PALD1, PALLD, PALM2AKAP2, PALS2, PAM, PAMR1,
PAN2, PANK1, PANK2, PANK4, PANO1, PANX1, PAPOLA, PARD6A, PARK7, PARL, PARN, PARP10, PARP4, PARP8, PARS2, PATZ1, PAWR, PAX2, PAX6, PAX9, PAXBP1, PBK, PBX1, PBX3, PCBD1,
PCBP1, PCBP2, PCBP3, PCDH1, PCDHGC4, PCED1A, PCID2, PCIF1, PCLAF, PCMTD2, PCNA, PCNP, PCNX1, PCNX2, PCNX4, PCSK1, PCSK1N, PCSK4, PCSK6, PCYT1A, PDAP1, PDCD10, PDCD4, PDCD6, PDCL3,
PDE3A, PDE4A, PDE4B, PDE4D, PDE6D, PDE7B, PDE8A, PDGFB, PDGFRB, PDIA5, PDK2, PDLIM5, PDP1, PDPR, PDS5B, PDSS1, PDXDC1, PDXK, PDZD2, PDZD7, PDZRN3, PEA15, PECR, PEDS1, PEDS1-UBE2V1,
PELO, PEMT, PEPD, PER2, PEX1, PEX12, PEX13, PEX16, PEX3, PEX5, PEX6, PFDN1, PFDN5, PFDN6, PFKM, PFN2, PGAM5, PGAP4, PGBD1, PGBD3, PGBD4, PGCKA1, PGK1, PGM1, PGM2,
PGM3, PHACTR2, PHACTR3, PHACTR4, PHAX, PHB1, PHB2, PHC1, PHC2, PHC3, PHF1, PHF12, PHF21A, PHF3, PHGDH, PHIP, PHKA2, PHKG2, PHLDA1, PHLDA3, PHLPP1, PHRF1, PHTF1, PHTF2, PHYH,
PHYKPL, PI4K2A, PIAS4, PIDD1, PIERCE1, PIERCE2, PIGC, PIGH, PIGL, PIGM, PIGN, PIGT, PIGU, PIGW, PIH1D1, PIH1D2, PIK3C3, PIK3CG, PIK3IP1, PIK3R1, PIK3R3, PIK3R4, PIM1, PIMREG, PIN1,
PIN4, PIP4K2B, PIP4K2C, PIP4P1, PIP5K1A, PIPOX, PISD, PITPNC1, PITX1, PITX2, PIWIL2, PJA2, PKD1L2, PKD2L2, PKIA, PKIB, PKM, PKN1, PKN2, PLA2G15, PLA2G3, PLA2G4A, PLA2G4C, PLAAT1, PLAT,
PLAU, PLCB2, PLCB4, PLCG2, PLCXD1, PLD1, PLD3, PLD6, PLEKHA2, PLEKHA4, PLEKHA8, PLEKHB2, PLEKHF1, PLEKHG1, PLEKHG2, PLEKHG5, PLEKHG7, PLEKHH1, PLEKHM3, PLEKHO1, PLK2, PLK3, PLOD1, PLPBP, PLPP5,
PLPPR1, PLS3, PLSCR1, PLXDC1, PLXNB2, PLXNB3, PM20D1, PMAIP1, PMEL, PMS1, PNISR, PNMT, PNO1, PNP, PNPLA7, PNRC2, POC1B, POC1B-GALNT4, POC5, POFUT3, POFUT4, POGK, POGLUT1, POGZ, POLA1,
POLD1, POLD4, POLE, POLE3, POLE4, POLG, POLH, POLI, POLL, POLM, POLQ, POLR1D, POLR1F, POLR1G, POLR2A, POLR2B, POLR2C, POLR2I, POLR2J3, POLR2M, POLR3A, POLR3B, POLR3C, POLR3E, POLR3F,
POLR3G, POLR3GL, POLR3K, POM121, POMP, POMT1, POMT2, POP1, POP4, POU2F2, POU6F2, PPA1, PPA2, PPAN, PPARD, PPARGC1A, PPAT, PPCDC, PPEF1, PPFIA3, PPFIA4, PPFIBP1, PPFIBP2, PPIA, PPIG,
PPIL3, PPIL4, PPIP5K2, PPM1B, PPM1D, PPM1H, PPM1K, PPM1L, PPOX, PPP1R12B, PPP1R12C, PPP1R13L, PPP1R15A, PPP1R21, PPP1R36, PPP1R37, PPP1R3A, PPP1R3D, PPP1R42, PPP1R8, PPP1R9A, PPP1R9B, PPP2CB, PPP2R1B, PPP2R2A,
PPP2R2D, PPP2R3C, PPP2R5A, PPP2R5C, PPP2R5E, PPP4R1, PPP4R3A, PPP4R3B, PPP4R4, PPP5D1P, PPP6R1, PPRC1, PPT2, PPTC7, PPWD1, PQBP1, PRADC1, PRCC, PRCD, PRCP, PRDM10, PRDM11, PRDM6, PRDM8, PRDX1,
PRDX2, PRELID2, PRELID3A, PREPL, PRH1, PRIM2, PRKAB1, PRKAB2, PRKAG1, PRKAG2, PRKAR1A, PRKCE, PRKCH, PRKD3, PRKDC, PRKRIP1, PRMT2IP, PRMT5, PRMT7, PRMT9, PRORP, PROSER1, PROSER3, PRPF18, PRPF19,
PRPF31, PRPF39, PRPF40A, PRPF8, PRPH, PRPSAP2, PRR12, PRR14, PRR15, PRR3, PRR4, PRRC1, PRRC2C, PRRG2, PRRT1, PRRT2, PRRT4, PRSS16, PRSS23, PRSS27, PRSS53, PRSS8, PRUNE2, PRXL2A, PSCA,
PSD3, PSENEN, PSMA1, PSMA6, PSMA7, PSMB10, PSMB3, PSMB4, PSMB7, PSMB9, PSMC1, PSMC2, PSMC4, PSMC5, PSMD10, PSMD11, PSMD3, PSMD8, PSME2, PSME3, PSMF1, PSMG1, PSMG3, PSMG4, PSORS1C1,
PSTK, PTBP1, PTCD2, PTCH1, PTCH2, PTEN, PTGES, PTGES3, PTGR1, PTGR3, PTGS2, PTHLH, PTK2, PTK2B, PTMA, PTOV1, PTP4A1, PTPA, PTPN1, PTPN11, PTPN12, PTPN13, PTPN14, PTPN18, PTPN4,
PTPN6, PTPN9, PTPRB, PTPRG, PTPRH, PTPRK, PTPRM, PTPRR, PTRH2, PUF60, PURB, PURG, PUS10, PVALB, PWP1, PWWP2A, PWWP3A, PXMP2, PXN, PXT1, PYCR2, PYM1, PYROXD1, PYROXD2, QKI,
QPCTL, QSER1, QTRT2, R3HCC1, R3HDM1, R3HDM2, R3HDM4, RAB11FIP5, RAB12, RAB13, RAB1A, RAB23, RAB27A, RAB27B, RAB29, RAB2A, RAB2B, RAB30, RAB31, RAB3C, RAB3GAP2, RAB4B, RAB5A, RAB5B, RAB6A,
RAB6B, RABGAP1L, RABGGTA, RABGGTB, RABL3, RAC1, RACGAP1, RACK1, RAD1, RAD17, RAD18, RAD23A, RAD23B, RAD50, RAD51AP1, RAD51C, RAD52, RAD54L, RAD9A, RAD9B, RADIL, RAET1G, RAF1, RAI1, RAI14,
RALB, RALBP1, RALGPS1, RAMP1, RANBP1, RANBP10, RANBP17, RANBP2, RANBP3, RANBP3L, RANBP9, RANGAP1, RAP2A, RAP2C, RAPGEF3, RAPGEF5, RAPGEFL1, RARB, RASA1, RASAL2, RASD2, RASEF, RASGEF1B, RASGRP3, RASL11A,
RASSF10, RASSF2, RASSF4, RASSF5, RASSF6, RB1, RBBP5, RBBP6, RBBP8, RBCK1, RBFOX2, RBL1, RBL2, RBM10, RBM12, RBM14, RBM20, RBM22, RBM23, RBM27, RBM28, RBM3, RBM33, RBM39, RBM4,
RBM42, RBM45, RBM47, RBM48, RBM4B, RBMS1, RBMS3, RBSN, RC3H2, RCAN1, RCAN2, RCAN3, RCBTB1, RCC1L, RCCD1, RCHY1, RCN1, RCOR1, RCOR2, RCOR3, RDH10, RDH5, RDM1, RECK, REEP5,
REEP6, RELA, RELCH, RELL2, RELT, REN, REPIN1, RER1, RERE, RETREG1, RETREG2, RETREG3, RETSAT, REV1, REV3L, REX1BD, REXO4, RFC5, RFFL, RFK, RFNG, RFTN1, RFWD3, RFX1, RFX2,
RFX3, RFXANK, RFXAP, RGL1, RGMB, RGS16, RGS20, RGS4, RGS5, RGS9BP, RHBDF1, RHEBL1, RHOBTB3, RHOC, RHOF, RHOQ, RHOT2, RHOU, RHPN1, RIBC1, RIC8A, RIC8B, RIDA, RIF1, RILP,
RILPL1, RIMKLB, RIMOC1, RIMS2, RIN1, RIOK3, RIPPLY2, RLIG1, RMDN2, RMND1, RMND5B, RNASE4, RNASEH2C, RNASET2, RND1, RNF10, RNF111, RNF113A, RNF115, RNF121, RNF135, RNF144B, RNF145, RNF150, RNF166,
RNF168, RNF182, RNF187, RNF19B, RNF2, RNF20, RNF207, RNF217, RNF220, RNF227, RNF25, RNF26, RNF31, RNF32, RNF40, RNF43, RNF5, RNF6, RNFT2, RNMT, RO60, ROBO1, ROBO2, ROCK1, ROMO1,
ROR1, ROR2, RP1L1, RPA1, RPA2, RPAIN, RPE65, RPF2, RPGRIP1, RPH3AL, RPIA, RPL10A, RPL11, RPL15, RPL18, RPL22, RPL22L1, RPL23A, RPL24, RPL26, RPL27, RPL29, RPL3, RPL30, RPL31,
RPL36A, RPL36A-HNRNPH2, RPL37, RPL38, RPL39, RPL4, RPL41, RPL5, RPL6, RPL7, RPL7L1, RPLP2, RPN1, RPN2, RPRM, RPRML, RPS10, RPS10-NUDT3, RPS11, RPS12, RPS13, RPS14, RPS16, RPS17, RPS18,
RPS19, RPS25, RPS26, RPS27L, RPS3, RPS3A, RPS4X, RPS5, RPS6KA1, RPS6KA2, RPS6KA5, RPS6KC1, RPS7, RPSA, RRAGA, RRAGC, RRAGD, RRAS, RRAS2, RRBP1, RRP1, RSAD1, RSBN1, RSBN1L, RSF1,
RSL24D1, RSRC1, RSRC2, RSRP1, RTCB, RTEL1, RTN3, RTN4, RTTN, RUFY1, RUNDC3B, RUNX1, RUNX1T1, RUNX2, RUNX3, RUVBL1, RUVBL2, RXFP4, RXRB, S100A1, S100A10, S100A11, S100A13, S100A4, S100PBP,
S1PR1, S1PR2, SACM1L, SAMD10, SAMD11, SAMD13, SAMD15, SAMD4B, SAMM50, SANBR, SAP18, SAR1B, SARAF, SARM1, SART3, SASH1, SAT1, SATB1, SAXO1, SAXO6, SBDS, SCAF11, SCAMP1, SCAMP5, SCAND3,
SCAPER, SCD, SCG5, SCHIP1, SCIMP, SCIN, SCML2, SCN1B, SCN2B, SCN3B, SCN8A, SCN9A, SCNM1, SCO2, SCP2, SCRN3, SCUBE2, SCYL3, SDC1, SDC2, SDC3, SDCBP2, SDE2, SDHAF1, SDHAF3,
SDK1, SEC11A, SEC11C, SEC13, SEC14L2, SEC16B, SEC22A, SEC22B, SEC23B, SEC24D, SEC31A, SEC31B, SEC62, SEC63, SECISBP2L, SEH1L, SEL1L2, SELENBP1, SELENOH, SELENOI, SELENOK, SELENOM, SELENOS, SELENOW, SEM1,
SEMA3A, SEMA3B, SEMA3C, SEMA3D, SEMA3E, SEMA4C, SEMA6A, SEMA6D, SEMA7A, SENP1, SENP2, SENP6, SENP8, SEPHS1, SEPTIN1, SEPTIN10, SEPTIN2, SEPTIN7, SEPTIN8, SEPTIN9, SERBP1, SERP1, SERPINB1, SERPINB6, SERPINI1,
SERTAD1, SERTAD2, SERTAD3, SERTAD4, SESN1, SETD2, SETD3, SETD4, SETD5, SETD7, SETDB2, SEZ6L, SEZ6L2, SF1, SF3A3, SF3B2, SF3B3, SF3B4, SF3B5, SF3B6, SFPQ, SFR1, SFSWAP, SFXN2, SGK1,
SGK3, SGMS2, SGO2, SGSM2, SH2B1, SH2B3, SH3BGR, SH3BP2, SH3BP5, SH3D19, SH3GLB1, SH3KBP1, SH3PXD2A, SH3RF1, SH3RF2, SHC1, SHC2, SHKBP1, SHLD2, SHLD3, SHMT2, SHOC2, SHOX2, SHPRH, SHROOM1,
SHROOM3, SIAH1, SIAH2, SIDT2, SIK2, SIKE1, SIL1, SIM1, SIN3A, SINHCAF, SIPA1L3, SIRAL2, SIRT1, SIRT6, SIRT7, SIX1, SIX4, SIX5, SKAP1, SKAP2, SKI, SKIC3, SKIDA1, SKIL, SKP1,
SKP2, SLAIN1, SLC11A2, SLC12A2, SLC12A6, SLC12A9, SLC15A4, SLC16A1, SLC16A10, SLC16A12, SLC16A14, SLC16A6, SLC16A7, SLC16A8, SLC16A9, SLC17A1, SLC17A2, SLC19A2, SLC1A1, SLC1A3, SLC1A4, SLC1A5, SLC20A2, SLC22A23, SLC22A4,
SLC24A1, SLC25A12, SLC25A16, SLC25A23, SLC25A25, SLC25A36, SLC25A37, SLC25A44, SLC25A45, SLC25A48, SLC25A5, SLC25A51, SLC25A53, SLC27A2, SLC27A5, SLC2A12, SLC2A4, SLC30A10, SLC30A7, SLC33A1, SLC35A3, SLC35A4, SLC35B1, SLC35B4, SLC35C1,
SLC35D1, SLC35D3, SLC35D4, SLC35F1, SLC35F3, SLC35F5, SLC35G1, SLC36A1, SLC38A1, SLC38A10, SLC38A2, SLC39A11, SLC39A14, SLC39A3, SLC39A6, SLC39A7, SLC39A8, SLC39A9, SLC41A2, SLC43A1, SLC44A1, SLC44A3, SLC46A3, SLC48A1, SLC49A4,
SLC4A1AP, SLC4A2, SLC4A5, SLC4A8, SLC5A2, SLC60A1, SLC60A2, SLC61A1, SLC66A3, SLC6A12, SLC6A6, SLC75A1, SLC7A1, SLC7A11, SLC7A2, SLC7A6, SLC7A6OS, SLC7A7, SLC7A8, SLC7A9, SLC8A3, SLC9A1, SLC9A5, SLC9A6, SLC9A7,
SLCO2A1, SLCO3A1, SLCO4A1, SLCO5A1, SLFN12, SLIT1, SLMAP, SLTM, SLX4IP, SLX9, SMAD1, SMAD3, SMAD5, SMAD6, SMAD7, SMAP1, SMAP2, SMARCB1, SMARCC2, SMARCD1, SMARCD2, SMARCD3, SMARCE1, SMC1A, SMC3,
SMCR8, SMG1, SMG5, SMG6, SMG7, SMG8, SMG9, SMIM10L2A, SMIM10L2B, SMIM12, SMIM14, SMIM19, SMIM26, SMIM29, SMIM8, SMNDC1, SMPD4, SMTN, SMUG1, SMYD4, SNAI1, SNAP23, SNAP47, SNAPC3, SNAPC5,
SNAPIN, SNCAIP, SND1, SNF8, SNRNP200, SNRNP25, SNRNP48, SNRNP70, SNRPA, SNRPA1, SNRPB, SNRPC, SNRPD1, SNRPD2, SNRPD3, SNRPE, SNRPF, SNTA1, SNTB2, SNU13, SNUPN, SNX1, SNX12, SNX14, SNX17,
SNX18, SNX19, SNX27, SNX29, SNX3, SNX33, SOAT1, SOCS2, SOCS3, SOCS5, SOCS7, SOD2, SOHLH2, SON, SORBS2, SOS1, SOS2, SOST, SOWAHC, SOX18, SOX2, SOX5, SOX9, SP1, SP3,
SP4, SP7, SPACA5, SPAG7, SPAG8, SPAG9, SPART, SPATA13, SPATA24, SPATA33, SPATS2, SPCS1, SPCS2, SPCS3, SPDL1, SPECC1, SPECC1L, SPEF1, SPEF2, SPEN, SPG21, SPHK2, SPIN1, SPINDOC, SPINK9,
SPINT2, SPNS1, SPOCD1, SPOCK1, SPOP, SPOUT1, SPPL2A, SPPL2B, SPPL3, SPRED1, SPRED2, SPRED3, SPRING, SPRTN, SPRY1, SPRY2, SPRY4, SPRYD4, SPRYD7, SPSB1, SPSB3, SPTBN1, SPTBN4, SQSTM1, SRBD1,
SRCAP, SRCIN1, SRD5A3, SREBF1, SREBF2, SREK1, SREK1IP1, SRFBP1, SRGAP1, SRGAP3, SRP19, SRP54, SRP72, SRPK2, SRPRA, SRPRB, SRRD, SRRM2, SRRM3, SRRM5, SRSF10, SRSF11, SRSF2, SRSF4, SRSF6,
SRSF7, SS18L1, SSBP1, SSBP2, SSBP3, SSBP4, SSH2, SSNA1, SSR1, SSR4, SSTR5, SSX2IP, ST13, ST3GAL2, ST3GAL3, ST6GAL1, ST6GALNAC2, ST7, ST7L, ST8SIA1, STAC, STAG2, STAM, STAMBPL1, STARD13,
STARD4, STARD8, STAT1, STAT3, STAT5A, STAT6, STAU1, STC2, STEEP1, STIM1, STIM2, STING1, STK10, STK11IP, STK17A, STK26, STK32A, STK35, STK36, STK38, STK4, STK40, STKLD1, STMN1, STMN3,
STMND1, STN1, STOML1, STOX2, STPG1, STRA6, STRADA, STRAP, STRIP1, STT3B, STUM, STX11, STX16, STX16-NPEPL1, STX18, STX2, STX6, STX8, STXBP3, STXBP4, STXBP5L, STYXL1, SUB1, SUCLA2, SUGCT,
SUGT1, SULF1, SULF2, SULT1C2, SULT6B1, SUOX, SUPT20H, SUPT3H, SUPT5H, SUPT7L, SURF4, SV2A, SV2C, SVIL, SVOP, SWSAP1, SYBU, SYCP2L, SYNCRIP, SYNE4, SYNGAP1, SYNPO, SYNPO2, SYNPO2L, SYNPR,
SYNRG, SZRD1, TACC2, TACO1, TADA1, TADA2B, TADA3, TAF1, TAF11, TAF12, TAF13, TAF1A, TAF1D, TAF5, TAF5L, TAF9, TAFA2, TAFA4, TAFAZZIN, TAGLN2, TANC1, TANGO6, TAOK1, TAOK2, TAP1,
TARBP1, TARDBP, TARS2, TARS3, TAS1R1, TAS2R14, TASOR, TATDN3, TBC1D10B, TBC1D12, TBC1D13, TBC1D15, TBC1D16, TBC1D19, TBC1D22B, TBC1D23, TBC1D2B, TBC1D32, TBC1D4, TBC1D5, TBC1D8B, TBC1D9, TBCA, TBCB, TBCD,
TBL1X, TBPL1, TBX18, TC2N, TCEAL4, TCEAL8, TCEANC, TCERG1, TCF3, TCF4, TCF7, TCF7L2, TCHP, TCP1, TCP11L2, TCTN1, TCTN2, TDG, TDP1, TDP2, TDRD10, TEAD1, TEAD4, TEC, TECPR1,
TECPR2, TEF, TEFM, TEKT5, TELO2, TENM3, TENM4, TENT2, TEPSIN, TERF2, TES, TESK1, TESK2, TET3, TEX14, TEX19, TEX2, TEX264, TEX9, TFAP2A, TFAP4, TFDP1, TFDP2, TFIP11, TFPT,
TGDS, TGFA, TGFB1, TGFB2, TGFB3, TGFBI, TGFBR1, TGFBR3, TGIF1, TGIF2, TGOLN2, THADA, THAP1, THAP10, THAP3, THAP4, THAP7, THAP8, THAP9, THBS1, THEM4, THEM6, THG1L, THOC1, THOC5,
THOC6, THOP1, THRA, THRB, THUMPD3, THYN1, TIAM1, TIAM2, TICAM2, TICRR, TIFA, TIGAR, TIGD1, TIGD4, TIGD6, TIMELESS, TIMM17B, TIMM22, TIMM29, TIMM44, TIMM50, TINF2, TIPRL, TJP1, TJP3,
TK2, TKFC, TKT, TLCD1, TLCD3B, TLE1, TLE2, TLE3, TLE4, TLE6, TLK2, TLL1, TLL2, TLX1, TM2D1, TM2D3, TM7SF3, TM9SF3, TM9SF4, TMBIM6, TMC6, TMC7, TMCC2, TMCC3, TMCO1,
TMED1, TMED5, TMED7, TMED8, TMEM100, TMEM101, TMEM106C, TMEM115, TMEM120B, TMEM121, TMEM121B, TMEM123, TMEM126A, TMEM126B, TMEM127, TMEM128, TMEM131, TMEM132A, TMEM138, TMEM139, TMEM147, TMEM14C, TMEM150A, TMEM150B, TMEM161B,
TMEM167B, TMEM169, TMEM170A, TMEM179B, TMEM181, TMEM185B, TMEM187, TMEM214, TMEM216, TMEM217, TMEM222, TMEM230, TMEM242, TMEM248, TMEM250, TMEM260, TMEM263, TMEM267, TMEM35B, TMEM37, TMEM39B, TMEM41A, TMEM41B, TMEM43, TMEM45A,
TMEM50B, TMEM60, TMEM63A, TMEM69, TMEM70, TMEM79, TMEM87A, TMEM91, TMLHE, TMOD1, TMPO, TMSB10, TMT1A, TMT1B, TMTC2, TMX1, TMX4, TNC, TNFAIP3, TNFRSF10B, TNFRSF10D, TNFRSF19, TNFRSF25, TNFSF18, TNIK,
TNIP1, TNKS, TNNI3, TNNT1, TNNT2, TNPO1, TNPO2, TNRC18, TNRC6B, TNRC6C, TNS2, TOB2, TOE1, TOGARAM1, TOLLIP, TOM1L1, TOM1L2, TOMM20, TOMM20L, TOMM22, TOMM40, TOMM6, TOP1, TOP1MT, TOP2A,
TOP3A, TOP3B, TOPBP1, TOR1AIP1, TOR3A, TOX4, TP53, TP53AIP1, TP53BP1, TP53BP2, TP53I11, TP53TG5, TP73, TPD52L1, TPD52L2, TPGS1, TPGS2, TPI1, TPM1, TPM3, TPM4, TPMT, TPP2, TPRA1, TPRG1,
TPRKB, TPRN, TPST2, TPT1, TRA2B, TRABD, TRABD2A, TRADD, TRAF3IP2, TRAF4, TRAF7, TRAFD1, TRAM1, TRAM2, TRAPPC1, TRAPPC13, TRAPPC2, TRAPPC2B, TRAPPC3, TRAPPC4, TRAPPC6B, TRAPPC8, TRAPPC9, TRAV18, TRAV40,
TRAV41, TRDMT1, TRERF1, TRIAP1, TRIB1, TRIB3, TRIM2, TRIM23, TRIM25, TRIM26, TRIM27, TRIM28, TRIM29, TRIM3, TRIM35, TRIM36, TRIM38, TRIM39, TRIM4, TRIM41, TRIM46, TRIM52, TRIM56, TRIM8, TRIOBP,
TRIP11, TRIP13, TRIP4, TRIP6, TRMT11, TRMT2A, TRMT44, TRMU, TRPC4, TRPM3, TRPM6, TRPV2, TRUB1, TRUB2, TSACC, TSC1, TSC2, TSC22D1, TSC22D3, TSC22D4, TSEN15, TSEN2, TSHZ1, TSHZ2, TSLIG3A,
TSLIG3B, TSLIG3C, TSLP, TSN, TSNAXIP1, TSPAN10, TSPAN12, TSPAN31, TSPAN5, TSR1, TSSC4, TSSK3, TTBK2, TTC13, TTC17, TTC19, TTC21B, TTC23, TTC23L, TTC38, TTC39A, TTC39B, TTC4, TTC7A, TTF2,
TTI2, TTK, TTL, TTLL12, TTLL13, TTLL5, TTLL7, TUBA1A, TUBA1B, TUBA1C, TUBA4A, TUBB, TUBB2A, TUBB2B, TUBGCP5, TUBGCP6, TUFM, TUFT1, TULP4, TUSC2, TUSC3, TUT1, TUT7, TVP23B, TWF1,
TWIST2, TXLNA, TXLNB, TXLNG, TXN2, TXNDC9, TXNIP, TXNL1, TXNL4B, TXNRD1, TYMS, TYSND1, TYW5, U2AF1L4, U2AF2, UACA, UBA2, UBAC2, UBALD2, UBAP1L, UBAP2, UBAP2L, UBB, UBC, UBE2B,
UBE2D2, UBE2D3, UBE2E1, UBE2E3, UBE2H, UBE2I, UBE2M, UBE2O, UBE2Q1, UBE2Q2, UBE2S, UBE2T, UBE2Z, UBE3B, UBE3C, UBE4A, UBE4B, UBFD1, UBIAD1, UBLCP1, UBN2, UBOX5, UBQLN4, UBR2, UBR5,
UBR7, UBTF, UBXN2A, UBXN7, UCHL5, UCKL1, UCP2, UFC1, UFD1, UGDH, UGGT1, UGP2, UGT8, UIMC1, ULBP1, ULK1, ULK2, ULK3, ULK4, UNC119, UNC13B, UNC45A, UNKL, UPF1, UPF3B,
UPK3BL1, UPP1, UQCC1, UQCC3, UQCC4, UQCC6, UQCR11, UQCRH, URB2, URGCP, URI1, UROD, USB1, USE1, USF1, USP1, USP11, USP15, USP2, USP22, USP3, USP30, USP31, USP32, USP33,
USP37, USP39, USP4, USP40, USP42, USP43, USP44, USP47, USP53, USP54, USP6NL, USP7, USP9X, USPL1, UST, UTP3, UTRN, UTS2B, UVRAG, VAMP1, VANGL1, VAPA, VARS2, VASH1, VASP,
VAV3, VCAN, VCL, VCPKMT, VDAC3, VEGFA, VEZT, VGLL4, VIM, VIRMA, VKORC1, VKORC1L1, VMAC, VMP1, VPS13B, VPS13C, VPS16, VPS25, VPS26C, VPS29, VPS33A, VPS33B, VPS35, VPS37D, VPS45,
VPS4B, VPS50, VPS51, VPS52, VPS53, VPS72, VRK3, VTA1, VTI1A, VTN, VWA2, VWA3B, VWA5B1, VWA8, VWCE, VXN, WARS1, WASF2, WASHC5, WBP1, WBP11, WDFY1, WDFY2, WDFY4, WDPCP,
WDR1, WDR11, WDR13, WDR24, WDR25, WDR26, WDR31, WDR36, WDR37, WDR44, WDR45, WDR46, WDR47, WDR49, WDR53, WDR55, WDR62, WDR7, WDR70, WDR74, WDR75, WDR81, WDR83, WDR83OS, WDR89,
WDSUB1, WFDC3, WHR1, WIPF2, WIZ, WNK1, WNT3, WNT5A, WNT5B, WNT9B, WRAP53, WRNIP1, WSB1, WTAP, WWOX, XBP1, XKR9, XPC, XPNPEP1, XPNPEP3, XPO1, XPO5, XPO6, XRCC1, XRCC3,
XRCC6, XTBD1, XXYLT1, YAP1, YARS1, YBEY, YBX3, YIF1B, YIPF2, YJU2, YJU2B, YME1L1, YPEL1, YPEL3, YPEL5, YRDC, YTHDC1, YTHDF1, YTHDF2, YTHDF3, YWHAE, YWHAH, YWHAQ, YY1AP1, ZAR1L,
ZBED5, ZBED6, ZBTB10, ZBTB12, ZBTB18, ZBTB2, ZBTB20, ZBTB22, ZBTB35, ZBTB37, ZBTB38, ZBTB4, ZBTB40, ZBTB43, ZBTB45, ZBTB48, ZBTB7B, ZBTB7C, ZBTB8B, ZBTB9, ZC2HC1C, ZC3H10, ZC3H11A, ZC3H12A, ZC3H12C,
ZC3H13, ZC3H14, ZC3H15, ZC3H3, ZC3H4, ZC3H6, ZC3HC1, ZCCHC12, ZCCHC18, ZCCHC2, ZCCHC24, ZCCHC4, ZCCHC8, ZCWPW2, ZDHHC14, ZDHHC23, ZDHHC6, ZDHHC7, ZDHHC8, ZEB1, ZEB2, ZER1, ZFAND1, ZFAND2B, ZFAND3,
ZFAND4, ZFHX3, ZFHX4, ZFP30, ZFP41, ZFP62, ZFP64, ZFP91, ZFP91-CNTF, ZFPL1, ZFYVE21, ZFYVE26, ZFYVE28, ZHX1, ZHX1-C8orf76, ZIC2, ZIK1, ZKSCAN1, ZKSCAN2, ZKSCAN3, ZKSCAN4, ZKSCAN5, ZKSCAN8, ZMAT2, ZMAT3,
ZMIZ1, ZMPSTE24, ZMYM3, ZMYM4, ZMYM5, ZMYND11, ZMYND8, ZNF106, ZNF134, ZNF138, ZNF140, ZNF143, ZNF146, ZNF155, ZNF165, ZNF169, ZNF175, ZNF18, ZNF182, ZNF184, ZNF185, ZNF197, ZNF2, ZNF200, ZNF205,
ZNF211, ZNF212, ZNF215, ZNF217, ZNF219, ZNF221, ZNF223, ZNF224, ZNF225, ZNF226, ZNF227, ZNF230, ZNF232, ZNF233, ZNF234, ZNF24, ZNF248, ZNF267, ZNF277, ZNF280C, ZNF281, ZNF282, ZNF283, ZNF284, ZNF285,
ZNF292, ZNF3, ZNF300, ZNF304, ZNF318, ZNF319, ZNF322, ZNF324, ZNF324B, ZNF326, ZNF331, ZNF335, ZNF345, ZNF346, ZNF35, ZNF350, ZNF354B, ZNF362, ZNF382, ZNF391, ZNF395, ZNF396, ZNF398, ZNF404, ZNF408,
ZNF410, ZNF416, ZNF417, ZNF420, ZNF423, ZNF425, ZNF426, ZNF429, ZNF43, ZNF431, ZNF436, ZNF438, ZNF444, ZNF446, ZNF45, ZNF451, ZNF460, ZNF461, ZNF462, ZNF48, ZNF490, ZNF493, ZNF497, ZNF503, ZNF514,
ZNF518A, ZNF519, ZNF521, ZNF524, ZNF529, ZNF540, ZNF546, ZNF549, ZNF555, ZNF557, ZNF561, ZNF564, ZNF565, ZNF566, ZNF567, ZNF569, ZNF570, ZNF571, ZNF575, ZNF576, ZNF579, ZNF580, ZNF581, ZNF585A, ZNF585B,
ZNF586, ZNF589, ZNF593, ZNF597, ZNF599, ZNF607, ZNF608, ZNF609, ZNF613, ZNF614, ZNF616, ZNF622, ZNF625, ZNF625-ZNF20, ZNF628, ZNF629, ZNF630, ZNF639, ZNF641, ZNF646, ZNF66, ZNF668, ZNF677, ZNF687, ZNF688,
ZNF689, ZNF708, ZNF709, ZNF71, ZNF710, ZNF718, ZNF721, ZNF736, ZNF74, ZNF740, ZNF747, ZNF76, ZNF77, ZNF770, ZNF771, ZNF775, ZNF777, ZNF778, ZNF780A, ZNF782, ZNF783, ZNF786, ZNF787, ZNF790, ZNF791,
ZNF793, ZNF799, ZNF800, ZNF821, ZNF827, ZNF836, ZNF839, ZNF84, ZNF875, ZNF91, ZNF92, ZNFX1, ZNRD2, ZNRF3, ZP3, ZRANB3, ZRSR2, ZSCAN12, ZSCAN21, ZSCAN22, ZSCAN25, ZSCAN30, ZSCAN9, ZSWIM3, ZSWIM6,
ZSWIM7, ZSWIM8, ZWILCH, ZYG11A, ZZEF1
